Organism: Homo sapiens
Source: DSigDB
Evidence: ChEMBL activity

Targets (4):
- NFE2L2 (NFE2 like bZIP transcription factor 2): Potency 2310.9 nM
- HIF1A (hypoxia inducible factor 1 subunit alpha): Potency 251.2 nM
- HBB (hemoglobin subunit beta): Potency 12589.3 nM
- KMT2A (lysine methyltransferase 2A): Potency 44668.4 nM

Compound: TOPOTECAN HYDROCHLORIDE
